# RP11-79P5.7

Organism: Homo sapiens
Source: miEAA, NPInter mature

microRNAs (1):
- hsa-miR-106a-3p
